Organism: Mus musculus
Source: Enrichr library MGI Mammalian Phenotype Level 3
Set type: genes associated with a phenotype

Genes (128):
- Ccr10 (C-C motif chemokine receptor 10)
- Adipoq (adiponectin, C1Q and collagen domain containing)
- Agap2 (ArfGAP with GTPase domain, ankyrin repeat and PH domain 2)
- Areg (amphiregulin)
- Atp7b (ATPase, copper transporting, beta polypeptide)
- B4galt1 (UDP-Gal:betaGlcNAc beta 1,4- galactosyltransferase, polypeptide 1)
- ba (bare)
- Barx2 (BarH-like homeobox 2)
- Bdnf (brain derived neurotrophic factor)
- Bmal1 (basic helix-loop-helix ARNT like 1)
- Bmpr1a (bone morphogenetic protein receptor, type 1A)
- Brca1 (breast cancer 1, early onset)
- Btn1a1 (butyrophilin, subfamily 1, member A1)
- Cav1 (caveolin 1, caveolae protein)
- Ccnd1 (cyclin D1)
- Ccne1 (cyclin E1)
- Cdh1 (cadherin 1)
- Cebpb (CCAAT/enhancer binding protein beta)
- Chek1 (checkpoint kinase 1)
- Chuk (conserved helix-loop-helix ubiquitous kinase)
- Clock (clock circadian regulator)
- Corin (corin, serine peptidase)
- Creb3l4 (cAMP responsive element binding protein 3-like 4)
- Csf1 (colony stimulating factor 1 (macrophage))
- Csn2 (casein beta)
- Csn3 (casein kappa)
- Ctnna1 (catenin alpha 1)
- Ctsl (cathepsin L)
- Ddr1 (discoidin domain receptor family, member 1)
- Dgat1 (diacylglycerol O-acyltransferase 1)
- Dlx3 (distal-less homeobox 3)
- Dsg3 (desmoglein 3)
- Dsg4 (desmoglein 4)
- Edar (ectodysplasin-A receptor)
- Egfr (epidermal growth factor receptor)
- Elf5 (E74-like factor 5)
- Elovl3 (ELOVL fatty acid elongase 3)
- Erbb4 (erb-b2 receptor tyrosine kinase 4)
- Esr1 (estrogen receptor 1 (alpha))
- Esr2 (estrogen receptor 2 (beta))
- Fgf5 (fibroblast growth factor 5)
- Fgfr2 (fibroblast growth factor receptor 2)
- Foxb1 (forkhead box B1)
- Frl (furloss)
- Gal (galanin and GMAP prepropeptide)
- Gata3 (GATA binding protein 3)
- Gfra1 (glial cell line derived neurotrophic factor family receptor alpha 1)
- Gfra2 (glial cell line derived neurotrophic factor family receptor alpha 2)
- Ghrhr (growth hormone releasing hormone receptor)
- Gja1 (gap junction protein, alpha 1)
- Gpat4 (glycerol-3-phosphate acyltransferase 4)
- Gsdma3 (gasdermin A3)
- Gusb (glucuronidase, beta)
- Hif1a (hypoxia inducible factor 1, alpha subunit)
- Hoxa9 (homeobox A9)
- Hoxc6 (homeobox C6)
- Hr (Hr, lysine demethylase and nuclear receptor corepressor)
- Id2 (inhibitor of DNA binding 2)
- Ifng (interferon gamma)
- Inhbb (inhibin beta-B)
- Jak2 (Janus kinase 2)
- jb (juvenile bare)
- Jchain (immunoglobulin joining chain)
- jd (juvenile depilation)
- Krt17 (keratin 17)
- Ksr1 (kinase suppressor of ras 1)
- Lalba (lactalbumin, alpha)
- Lepr (leptin receptor)
- Lhx2 (LIM homeobox protein 2)
- Lif (leukemia inhibitory factor)
- Lmna (lamin A)
- Lyst (lysosomal trafficking regulator)
- Maged1 (MAGE family member D1)
- Mc5r (melanocortin 5 receptor)
- Med1 (mediator complex subunit 1)
- Mfge8 (milk fat globule EGF and factor V/VIII domain containing)
- Mir132 (microRNA 132)
- Mir212 (microRNA 212)
- Atr (ataxia telangiectasia and Rad3 related)
- Mpzl3 (myelin protein zero-like 3)
- Mrtfa (myocardin related transcription factor A)
- Ncoa6 (nuclear receptor coactivator 6)
- Neurl1a (neuralized E3 ubiquitin protein ligase 1A)
- Nme1 (NME/NM23 nucleoside diphosphate kinase 1)
- Nos2 (nitric oxide synthase 2, inducible)
- Ntf5 (neurotrophin 5)
- olt (oligotriche)
- Oxt (oxytocin)
- Oxtr (oxytocin receptor)
- Pgr (progesterone receptor)
- Plg (plasminogen)
- Plin2 (perilipin 2)
- Prlr (prolactin receptor)
- Pten (phosphatase and tensin homolog)
- Ptk2 (PTK2 protein tyrosine kinase 2)
- Ptprf (protein tyrosine phosphatase receptor type F)
- Pxmp2 (peroxisomal membrane protein 2)
- Rac1 (Rac family small GTPase 1)
- Rb1 (RB transcriptional corepressor 1)
- Rbl1 (RB transcriptional corepressor like 1)
- Rxfp1 (relaxin/insulin-like family peptide receptor 1)
- Rxra (retinoid X receptor alpha)
- Scd1 (stearoyl-Coenzyme A desaturase 1)
- seb (seborrheic dermatitis)
- Sgk3 (serum/glucocorticoid regulated kinase 3)
- sgl (scraggly)
- Sha (shaven)
- Sirt1 (sirtuin 1)
- Slc30a4 (solute carrier family 30 (zinc transporter), member 4)
- Slc6a3 (solute carrier family 6 (neurotransmitter transporter, dopamine), member 3)
- Smad4 (SMAD family member 4)
- Xdh (xanthine dehydrogenase)
- Stat5a (signal transducer and activator of transcription 5A)
- Stat5b (signal transducer and activator of transcription 5B)
- Taf4 (TATA-box binding protein associated factor 4)
- Tbk1 (TANK-binding kinase 1)
- thf (thin fur)
- Thrsp (thyroid hormone responsive)
- Timp3 (tissue inhibitor of metalloproteinase 3)
- Tnfrsf11a (tumor necrosis factor receptor superfamily, member 11a, NFKB activator)
- Tnfsf11 (tumor necrosis factor (ligand) superfamily, member 11)
- Trp53 (transformation related protein 53)
- Trpv1 (transient receptor potential cation channel, subfamily V, member 1)
- Vgf (VGF nerve growth factor inducible)
- Wap (whey acidic protein)
- Xiap (X-linked inhibitor of apoptosis)
- Zdhhc13 (zinc finger, DHHC domain containing 13)
- Zdhhc21 (zinc finger, DHHC domain containing 21)

Gene list: MP0010680 abnormal skin adnexa
